Organism: Homo sapiens
Source: Enrichr library Azimuth Cell Types 2021
Set type: marker genes of a cell type
Resource: https://azimuth.hubmapconsortium.org/

Genes (10):
FEZF2, NPSR1-AS1, FER1L6-AS2, RALYL, ROBO3, NPSR1, GPC5, TRPM3, PDE1A, PKD2L1

Set: FEZF2+ PKD2L1+ Layer 5 Glutamatergic Neuron CL0000679
